Compound: cortisone
Species: Homo sapiens
Database: DSigDB
Evidence: approved drug, PubChem bioassay activity

Targets (2):
- AR (androgen receptor): Potency 0.0301 uM; Ratio Potency (uM) 0.0337801 uM; Potency 0.0355 uM; Ratio Potency (uM) 0.0776062 uM
- NR3C1 (nuclear receptor subfamily 3 group C member 1): Potency 6.9167 uM; Potency 9.5205 uM; Potency 28.1838 uM
